flap endonuclease activity
Arabidopsis thaliana, Gene Ontology annotations

Catalysis of the cleavage of a flap structure in DNA, but not other DNA structures; processes the ends of Okazaki fragments in lagging strand DNA synthesis.

Identifier: GO:0048256
Parent terms: is a DNA endonuclease activity; is a hydrolase activity, acting on ester bonds
Child terms with annotated genes: 5'-flap endonuclease activity (11)
Aspect: molecular function
Evidence codes: IDA direct assay; IEA electronic annotation

Genes annotated directly (3):
- AT3G48900 (single-stranded DNA endonuclease family protein): enables, IEA
- AT1G01880 (5'-3' exonuclease family protein): enables, IEA
- AT5G26680 (5'-3' exonuclease family protein): enables, IDA PMID:26721386

Further genes annotated to more specific terms (8):
AT1G34380 AT2G30350 ERCC1 AT1G48360 emb2411 AT3G52050 AT1G29630 AT1G18090
